GO term: regulation of cell adhesion involved in heart morphogenesis
Species: Canis lupus familiaris
Database: Gene Ontology annotations
Description: Any process that modulates the extent of cell adhesion contributing to the shaping of the heart.
Identifier: GO:0061344
Parent terms: is a regulation of cell adhesion
Regulates: regulates cell adhesion involved in heart morphogenesis
Aspect: biological process
Evidence codes: IEA electronic annotation

Genes annotated directly (1):
- NOTCH1 (notch receptor 1): involved in, IEA
